# Tietz syndrome

Organism: Homo sapiens
Source: Alliance of Genome Resources disease annotations
Evidence codes: IAGP association of genotype and phenotype; IEA electronic annotation

A syndrome that is characterized by congenital profound bilateral sensorineural hearing loss and generalized albino-like hypopigmentation of skin, eyes and hair that has material basis in mutation in the MITF gene on chromosome 3p13.

Associated genes (1):
- MITF (melanocyte inducing transcription factor): implicated, IAGP | implicated via orthology, IEA based on Mitf (Mmu)

Identifier: DOID:0090002
Synonyms: albinism and complete nerve deafness; albinism-deafness of Tietz; hypopigmentation-deafness of Tietz; TADS; Tietz albinism-deafness syndrome
Parent terms: is a oculocutaneous albinism; is a autosomal dominant disease; is a syndrome; is a Deafness
